Organism: Homo sapiens
Source: Harmonizome dataset GO Biological Process Annotations 2023
Set type: biological process
Association: gene-biological process associations from curated gene annotations
Measurement: association by literature curation

Genes (28):
ABCB7 BOLA1 BOLA2 BOLA3 CIAO1 CIAO2A CIAO2B CIAO3 CIAPIN1 FDX2 FXN GLRX3 GLRX5 HSCB HSPA9 IBA57 ISCA1 ISCA2 ISCU LYRM4 MMS19 NDOR1 NDUFAB1 NFS1 NFU1
NUBP1 NUBP2 NUBPL

Gene list: metallo-sulfur cluster assembly
The incorporation of a metal and exogenous sulfur into a metallo-sulfur cluster. (Gene Ontology, GO_0031163)
Link: http://amigo.geneontology.org/amigo/term/GO_0031163
